neuron remodeling
Mus musculus, Gene Ontology annotations

The developmentally regulated remodeling of neuronal projections such as pruning to eliminate the extra dendrites and axons projections set up in early stages of nervous system development.

Identifier: GO:0016322
Synonyms: neuron remodelling; neuronal remodeling
Parent terms: is a neuron maturation
Aspect: biological process
Evidence codes: IBA biological aspect of ancestor; IDA direct assay; IEA electronic annotation; IGI genetic interaction; IMP mutant phenotype; ISO sequence orthology

Genes annotated directly (18):
- Cspg4 (chondroitin sulfate proteoglycan 4): involved in, ISO
- Ednra (endothelin receptor type A): involved in, IMP (part of neuromuscular process) PMID:19017795
- C1qa (complement component 1, q subcomponent, alpha polypeptide): involved in, IMP (part of vertebrate eye-specific patterning; occurs in dorsal lateral geniculate nucleus) PMID:18083105
- App (amyloid beta precursor protein): acts upstream of or within, IMP (occurs in CNS neuron (sensu Vertebrata); occurs in hippocampus) PMID:10219973
- Rnd1 (Rho family GTPase 1): involved in, IEA; ISO
- Scarf1 (scavenger receptor class F, member 1): involved in, IMP PMID:18160648; IBA
- Pdgfb (platelet derived growth factor subunit B): acts upstream of or within, IMP PMID:25224828
- Epha8 (Eph receptor A8): involved in, IDA PMID:17875921
- C1ql1 (complement component 1, q subcomponent-like 1): acts upstream of or within, IMP (occurs in cerebellum molecular layer) PMID:25611509
- Anks1 (ankyrin repeat and SAM domain containing 1): involved in, IMP PMID:17875921
- Kcnq3 (potassium voltage-gated channel, subfamily Q, member 3): acts upstream of or within, IGI with Kcnq2 PMID:30382937
- Gnaq (guanine nucleotide binding protein, alpha q polypeptide): acts upstream of or within, IMP PMID:9391157
- C3 (complement component 3): involved in, IMP (part of vertebrate eye-specific patterning; occurs in dorsal lateral geniculate nucleus) PMID:18083105
- Adgrb3 (adhesion G protein-coupled receptor B3): acts upstream of or within, IGI with C1ql1 PMID:25611509 | involved in, IBA
- Kcnq2 (potassium voltage-gated channel, subfamily Q, member 2): acts upstream of or within, IGI with Kcnq3 PMID:30382937
- Abl2 (ABL proto-oncogene 2, non-receptor tyrosine kinase): acts upstream of or within, IMP PMID:19805386
- Ntn4 (netrin 4): acts upstream of or within, IDA PMID:11038171
- Farp2 (FERM, RhoGEF and pleckstrin domain protein 2): acts upstream of or within, ISO PMID:12351724
